Organism: Rattus norvegicus
Source: Rat Genome Database disease ontology annotations
Evidence codes: ISO sequence orthology

Genes annotated directly (3):
- Aloxe3 (arachidonate epidermal lipoxygenase 3): ISO from ClinVar PMID:16116617
- Krit1 (KRIT1, ankyrin repeat containing): ISO from ClinVar PMID:25741868
- Pik3ca (phosphatidylinositol-4,5-bisphosphate 3-kinase, catalytic subunit alpha): ISO from ClinVar PMID:15647370

Disease: Central Nervous System Venous Angioma
A vascular anomaly characterized by a radial or wedge-shaped arrangement of dilated VEINS draining into a larger vein in the brain, spinal cord, or the meninges. Veins in a venous angioma are surrounded by normal nervous tissue, unlike a CENTRAL NERVOUS SYSTEM CAVERNOUS HEMANGIOMA that lacks intervening nervous tissue. Drainage of venous angioma is fully integrated with the body's venous system, therefore, in most cases there is no clinical signs and rare bleeding.
Identifier: DOID:9006290
Synonyms: Cerebral Venous Angioma; Cerebral Venous Angiomas; Intracranial Venous Angioma; Intracranial Venous Angiomas
Parent terms: is a hemangioma; is a Central Nervous System Vascular Malformations
